Organism: Arabidopsis thaliana
Source: Gene Ontology annotations
Aspect: biological process
Evidence codes: IBA biological aspect of ancestor; IDA direct assay; IEA electronic annotation

Genes annotated directly (1):
- HEMD (uroporphyrinogen-III synthase family protein): acts upstream of or within, IDA PMID:18042043 | involved in, IDA PMID:18042043; IEA; IBA

GO term: uroporphyrinogen III biosynthetic process
The chemical reactions and pathways resulting in the formation of uroporphyrinogen III.
Identifier: GO:0006780
Synonyms: uroporphyrinogen III anabolism; uroporphyrinogen III biosynthesis; uroporphyrinogen III formation; uroporphyrinogen III synthesis
Parent terms: is a porphyrin-containing compound biosynthetic process; is a carboxylic acid biosynthetic process; is a uroporphyrinogen III metabolic process
